Set: DG(14:0/0:0/22:4n6)
Species: Homo sapiens
Database: Harmonizome dataset HMDB Metabolites of Enzymes
Link: http://www.hmdb.ca/metabolites/HMDB55973
Set type: metabolite
Association: protein-metabolite associations by manual literature curation
Measurement: association by literature curation

Genes (108):
- AGK (acylglycerol kinase)
- AKAP13 (A-kinase anchoring protein 13)
- ARAF (A-Raf proto-oncogene, serine/threonine kinase)
- ARHGAP29 (Rho GTPase activating protein 29)
- ARHGAP45 (Rho GTPase activating protein 45)
- ARHGEF2 (Rho/Rac guanine nucleotide exchange factor 2)
- ARHGEF28 (Rho guanine nucleotide exchange factor 28)
- AWAT1 (acyl-CoA wax alcohol acyltransferase 1)
- AWAT2 (acyl-CoA wax alcohol acyltransferase 2)
- BRAF (B-Raf proto-oncogene, serine/threonine kinase)
- CDC42BPA (CDC42 binding protein kinase alpha)
- CDC42BPB (CDC42 binding protein kinase beta)
- CDC42BPG (CDC42 binding protein kinase gamma)
- CDIPT (CDP-diacylglycerol--inositol 3-phosphatidyltransferase)
- CDS1 (CDP-diacylglycerol synthase 1)
- CDS2 (CDP-diacylglycerol synthase 2)
- CEL (carboxyl ester lipase)
- CHPT1 (choline phosphotransferase 1)
- CIT (citron rho-interacting serine/threonine kinase)
- DAGLA (diacylglycerol lipase alpha)
- DAGLB (diacylglycerol lipase beta)
- DEF8 (differentially expressed in FDCP 8 homolog)
- DGAT1 (diacylglycerol O-acyltransferase 1)
- DGAT2 (diacylglycerol O-acyltransferase 2)
- DGAT2L6 (diacylglycerol O-acyltransferase 2 like 6)
- DGKA (diacylglycerol kinase alpha)
- DGKB (diacylglycerol kinase beta)
- DGKD (diacylglycerol kinase delta)
- DGKE (diacylglycerol kinase epsilon)
- DGKG (diacylglycerol kinase gamma)
- DGKH (diacylglycerol kinase eta)
- DGKI (diacylglycerol kinase iota)
- DGKK (diacylglycerol kinase kappa)
- DGKQ (diacylglycerol kinase theta)
- GAL3ST1 (galactose-3-O-sulfotransferase 1)
- GMIP (GEM interacting protein)
- KSR1 (kinase suppressor of ras 1)
- KSR2 (kinase suppressor of ras 2)
- LIPC (lipase C, hepatic type)
- LIPE (lipase E, hormone sensitive type)
- LIPF (lipase F, gastric type)
- LIPG (lipase G, endothelial type)
- LPL (lipoprotein lipase)
- MOGAT1 (monoacylglycerol O-acyltransferase 1)
- MOGAT2 (monoacylglycerol O-acyltransferase 2)
- MOGAT3 (monoacylglycerol O-acyltransferase 3)
- MYO9B (myosin IXB)
- PCYT1A (phosphate cytidylyltransferase 1A, choline)
- PGS1 (phosphatidylglycerophosphate synthase 1)
- PITPNM1 (phosphatidylinositol transfer protein membrane associated 1)
- PLCB1 (phospholipase C beta 1)
- PLCB2 (phospholipase C beta 2)
- PLCB3 (phospholipase C beta 3)
- PLCB4 (phospholipase C beta 4)
- PLCD1 (phospholipase C delta 1)
- PLCD3 (phospholipase C delta 3)
- PLCD4 (phospholipase C delta 4)
- PLCE1 (phospholipase C epsilon 1)
- PLCG1 (phospholipase C gamma 1)
- PLCG2 (phospholipase C gamma 2)
- PLCH1 (phospholipase C eta 1)
- PLCH2 (phospholipase C eta 2)
- PLCZ1 (phospholipase C zeta 1)
- PLEKHM1 (pleckstrin homology and RUN domain containing M1)
- PLEKHM3 (pleckstrin homology domain containing M3)
- PLPP1 (phospholipid phosphatase 1)
- PLPP2 (phospholipid phosphatase 2)
- PLPP3 (phospholipid phosphatase 3)
- PNLIP (pancreatic lipase)
- PNLIPRP1 (pancreatic lipase related protein 1)
- PNLIPRP2 (pancreatic lipase related protein 2 (gene/pseudogene))
- PNLIPRP3 (pancreatic lipase related protein 3)
- PNPLA2 (patatin like domain 2, triacylglycerol lipase)
- PNPLA3 (patatin like domain 3, 1-acylglycerol-3-phosphate O-acyltransferase)
- PNPLA4 (patatin like domain 4, phospholipase and triacylglycerol lipase)
- PRKCA (protein kinase C alpha)
- PRKCB (protein kinase C beta)
- PRKCD (protein kinase C delta)
- PRKCE (protein kinase C epsilon)
- PRKCG (protein kinase C gamma)
- PRKCH (protein kinase C eta)
- PRKCI (protein kinase C iota)
- PRKCQ (protein kinase C theta)
- PRKCZ (protein kinase C zeta)
- PRKD1 (protein kinase D1)
- PRKD2 (protein kinase D2)
- PRKD3 (protein kinase D3)
- RAF1 (Raf-1 proto-oncogene, serine/threonine kinase)
- RAPGEF2 (Rap guanine nucleotide exchange factor 2)
- RASGRP1 (RAS guanyl releasing protein 1)
- RASGRP2 (RAS guanyl releasing protein 2)
- RASGRP4 (RAS guanyl releasing protein 4)
- RASSF1 (Ras association domain family member 1)
- ROCK1 (Rho associated coiled-coil containing protein kinase 1)
- ROCK2 (Rho associated coiled-coil containing protein kinase 2)
- SGMS1 (sphingomyelin synthase 1)
- SGMS2 (sphingomyelin synthase 2)
- SLC27A1 (solute carrier family 27 member 1)
- STAC3 (SH3 and cysteine rich domain 3)
- TNS2 (tensin 2)
- TRPC3 (transient receptor potential cation channel subfamily C member 3)
- TRPC6 (transient receptor potential cation channel subfamily C member 6)
- TRPC7 (transient receptor potential cation channel subfamily C member 7)
- UNC13A (unc-13 homolog A)
- UNC13B (unc-13 homolog B)
- UNC13C (unc-13 homolog C)
- VAV2 (vav guanine nucleotide exchange factor 2)
- VAV3 (vav guanine nucleotide exchange factor 3)
